IRF1 (interferon regulatory factor 1)
Homo sapiens, ChIP-Atlas target genes

Method: ChIP-seq peaks within 5 kb of the transcription start site, averaged over public experiments; at most 1,000 genes are listed

Genes ranked by mean peak score (1000):
TAP2, RBCK1, APOL2, ISG15, ZNFX1, APOL6, ERAP1, SHFL, ADAR, PARP9, DTX3L, TMEM140, STRIP1, PSMB2, TAP1, PSMB9, DNPEP, PSME1, FITM1, ZBTB22, OAS3, TAPBP, UBE2L6, PARP10, GRINA,
USP18, RIGI, PSMA3, ACY3, PLAAT4, PRKD2, ERAP2, CASP7, XPO6, FLT3LG, IFI6, PARP14, PSMB10, CTRL, GBP2, TBC1D32, IL15RA, ZC3HAV1, BIRC3, DDX60, IFIT2, JAK1, DRAM1, MOV10, HERC6,
MX1, HOXB3, RPS12, FAM111A, NLRC5, GCA, IFIT3, IFIT1, RNF19B, SYNJ2BP-COX16, SYNJ2BP, IFIH1, DDR1, INHBA, APOL1, BTN3A3, PSMB8, DDX60L, NBN, OGFR, PSMG4, TRIM21, RBM43, SOCS1, LSM6,
STAT2, APOF, UBFD1, EARS2, DERL1, MIA3, PCGF5, TRIM56, PPP5D1P, CALM3, USF1, B2M, C2CD2, CD274, TAPBPL, IFI35, GNA13, BTN3A1, HTATIP2, BTN3A2, TMEM223, TMEM179B, STAT1, PCNA, NMI,
SAMD9, ELF1, SECTM1, WBP4, APOL3, CMPK2, DTD2, IL15, GUK1, MTIF3, DUSP10, RCN1, ATXN7, DPYD, SP110, TRIM44, DGLUCY, PANX1, SMARCAL1, IL17RC, KDSR, LARP1, ADAMTS6, ADGRG7, SLFN12L,
RNF213, DDX3X, ISG20, CASP8, UBE2D3, LGALS3BP, STX17, HEXD, MFSD12, FBXL5, SLC26A1, ETV7, APTX, FMR1, DNAJA1, RGS3, USP42, NUB1, MT2A, UBA7, SLC17A5, CXorf38, NT5C3A, GBP3, NOD1,
CYTH1, TRIM14, CCNT2, PSMA6, MAX, USP25, RAB24, PRELID1, COPB1, GBP1, AP5Z1, RTP4, IFIT5, XRN1, TLR3, ZFAND2A, CP, ENPP7, STARD13, MCCC2, LCMT1, SHC1, CKS1B, MPV17L2, CASP4,
SP140L, SMIM14, BCO1, TBP, PSMB1, SP100, CRYBG1, SHISA5, ARID1B, HNF4G, IFITM3, USP33, PRR14, ACSL5, NFIC, TNFRSF14, RALY, NFE2L3, SNRK, PATL1, PLSCR1, ZNF341, RNASEL, ACVR1C, RPS6KB2,
ADM, RCAN1, EMC9, LRP2, GNAI3, EHD1, GSDMD, LY6G6F-LY6G6D, LY6G6F, ABHD16A, RBM41, CLEC2B, SAMHD1, SET, TRIM34, MDK, RNF31, PSME2, RANGAP1, IRF2, NOD2, HSDL2, ANGPTL1, PIEZO1, TDRD7,
RSAD2, ACOT7, RIPK1, TRAF2, OSR1, ZC3H7B, POLR1B, NKX3-1, AFF1, EIF2AK2, NUDT16, SLC2A5, TCIRG1, KCNH8, NCOA7, PDE4D, MAL2, APOBEC3D, TFAP2A, CEACAM1, TMEM229B, SCML4, UPP2, SCARB2, FAM47E,
PRRC2C, CCND1, PHLDB2, OMA1, DAB1, GINM1, BBC3, APOBEC3G, TRIM26, HOXD13, HOXD12, SYNCRIP, ZBTB18, TMEM51, CCDC30, ECHS1, SMG7, HEG1, MED24, OAS1, WHAMM, FSD2, PSMA5, SLC15A3, TTLL6,
AFAP1, OTUD4, CARD8, WDR74, CYP4V2, PRMT2IP, ZSCAN31, SMG6, TNRC18, HAX1, VAMP5, TNFRSF1B, NKIRAS1, ZNRF2, LYSMD2, SLC23A1, MZB1, WSB2, ZNF285CP, RAB4A, MEIG1, H4C13, H3C11, DGKH, SEC16B,
PCM1, SQOR, DCLRE1C, TMEM63A, PRRG4, PSMA4, SP5, ASCC3, SLBP, SMYD2, CFAP58, MAP3K14, IGIP, GPATCH1, GRIPAP1, KMO, MOB3C, DENND1A, AGPAT3, ZDHHC14, SRRM1, H1-5, THRA, MAGOHB, TMCO4,
FOXP1, DHX58, GNB4, MAT2B, MYEOV, PSMG3, C5orf15, HERC5, ZWILCH, RPL4, GPBAR1, APOBEC3F, FBXO31, ACBD7, IL12RB1, CSF1, SPRYD4, RHEBL1, CFB, BRD3, AKAP7, PLEKHG7, TFAP4, ZNF224, LZTS1,
HIVEP2, MEGF9, ATP10D, BATF2, ARSB, NEDD9, BCL2L13, H3C2, EFR3A, SSBP1, KLHL18, KIF9, SLC4A7, C6orf163, ANKRD53, ELK4, ARHGAP25, LAP3, NDUFA9, AKAP3, MED15, MVB12A, CCDC70, H4C2, SLC37A4,
FBXO22, NR1D1, N4BP2L1, DHX15, DHRS9, SCN11A, LMO7, CDC25B, CENPN, CASP1, CSTF2T, CKAP2L, KLHL29, PSMA2, MRPL32, MARVELD3, SH2B3, SCRN3, CIRSR, POLR3D, PRR11, GGT7, ACSS2, IFI30, UBR2,
BAK1, TINF2, APOLD1, FLCN, MGRN1, USP30, MNS1, TRAF5, ALG1L1P, PDXK, DCAF10, CAMK2D, H3C15, H3C14, H2AC19, H2AC18, VPS13C, SOS1, BST2, MYD88, ACAA1, BAZ2A, NR1D2, RDH14, IL18BP,
LNPEP, ZNF391, LRRCC1, CPVL, CHN2, SNX5, MGME1, ANXA2R, C1orf159, NMT1, DCAKD, SLC2A14, KIAA1217, SKA2, TOMM7, IFI44, ZBTB20, FNDC3A, ENG, PNPT1, ANAPC1, ABCA9, BLVRA, WDR25, WARS1,
ACOX3, GTPBP1, POLA2, PRDM8, PARP2, OR52N2, CD40, SSX2IP, TRMT44, NFATC2IP, NTN4, LRP11, JAK2, GGPS1, ARID4B, TRAPPC3, CHD8, MTRNR2L8, PHF11, ACSF2, SAMD9L, SERHL2, AP4E1, E2F3, GDI2,
NRG2, IL7, C4BPB, SETX, JAG1, PIPOX, CALCOCO2, GOLGB1, WASHC4, MAST4, PPP1R11, JUNB, HEY2, MTRNR2L2, MSH3, DHFR, ZNF136, CTSO, STOML1, PML, NRAS, POR, TF, VWA3B, ZCWPW2,
AZI2, LSM14B, TRAFD1, PXDNL, MEAF6, TM2D3, CIMIP5, ZNF583, ME2, MTF2, TTC32, PVRIG, NPTX2, PSAT1, SLC25A22, CRISPLD1, H3C10, H2BC13, H2AC13, RBMS1, CLIC5, TGIF1, TACC2, ANP32A, RUFY3,
TRMT11, MRPL44, PIF1, PPA1, NEDD1, RPL15, GIMAP2, CCDC125, CADPS2, CDC50A, PLPP1, CDK12, PDIA3, ATP7A, MMAA, IL1R1, SERPINE1, CERS6, SMARCA5, SCLY, NFIB, SMIM13, TENM2, TMEM236, SSBP3,
POC1B-GALNT4, GALNT4, NSUN6, RBM7, C11orf71, RGPD2, RGPD1, CEBPD, UBE2L3, AMACR, CYCS, NSMCE4A, MAP3K1, KSR1, CMTR1, FANCF, TCF7L2, NUGGC, STK24, BAZ1A, WDR48, ADPRS, NUBPL, TRIM31, LPIN1,
GSTO1, INVS, ERP44, SRSF2, MFSD11, SELENOI, ADGRF3, OAS2, CFAP91, RMC1, SYNJ2, RNF19A, WDR45, PSMB4, NOCT, RHBDD1, MAP7D1, RNF114, PSMF1, LMNA, RIIAD1, CELF3, IFT70B, FGG, EIF3M,
ARL5B, CCRL2, WWC1, RBM27, CHML, ZKSCAN8, PNRC1, TLE4, NR3C1, ITPRIP, ZBTB14, KIFC1, CWF19L1, CCDC200, MRPL54, APBA3, C6orf62, RPS8, L3MBTL4, GALT, PWWP2B, UNK, SCAMP1, YWHAG, LASP1,
RNF149, RHEX, NOX4, CPQ, LOC102723360, NIPSNAP3A, FNBP4, DNAJC1, TMEM106B, TIAM2, AMER1, SPTLC3, CAMKK2, EFHB, DYNLL2, RUFY4, CX3CR1, C1orf54, APH1A, FZD3, FBXO16, ZBTB5, BAZ1B, NDUFC2-KCTD14, NDUFC2,
RTN4, MKRN1, SLC31A1, FRMD3, FKBP15, VSIR, H3-3B, METTL15, KIF18A, RNF145, CMIP, MB, SMYD3, IL20RA, FOSL2, STX16, HDAC9, LTA4H, HFE, PTK2, PPP2R2A, FOXF1, MPPE1, FDFT1, HDAC4,
LRP2BP, ANKRD37, RAB5A, TANK, FRG2, ABCB4, ATOX1, C3orf86P, TSHR, DYSF, LATS1, PCDH9, OXSR1, ME3, CCDC71L, KAT2B, MRPL34, DDA1, SRP54, ALX4, HIP1, HLA-C, SERPINA1, GHITM, MIDEAS,
TNRC6B, WDR7, PSENEN, TCEANC, GPBP1, CEP152, ZNF524, FIZ1, AFP, COA6, SPSB1, LIN37, MRPL16, LIFR, SCRN2, MLX, COASY, CDCP1, OPTN, CCDC3, RAB5B, PCGF2, HOXC9, NOL6, TMEM123,
RABGGTB, MDGA1, DYNC1H1, C1R, CARD16, XAF1, FRG2C, TRIM38, MAB21L2, TEX38, ST7, PKNOX1, CREBRF, KRT8, FGF2, ATR, RAB11B, TSACC, CCT3, ATG10, UBA6, PLAUR, BROX, AIDA, NPC1,
ETV6, TNFSF13B, STIM2, H4C15, H4C14, SYNPO2, MRPL24, SLC12A7, DENND4B, ARLN, PTGES3, CR1L, ZFAND6, CTRB1, MTDH, SLC25A28, NUTM2F, XIAP, SUCO, RBPJ, APOBEC3C, XRCC6, DESI1, N4BP2L2, RBSN,
BCL11A, RRP9, PARP3, SLFN12, JAKMIP3, RASGRP3, ANGPTL2, CFLAR, POU3F2, SNX3, CLP1, NFKBIZ, DUX4, MAT1A, TRIM25, STT3A, PLAAT3, RAD23B, AP5S1, SPTLC1, USP6NL, PTK2B, DENND3, RARS1, ACBD5,
CSNK1A1, IL22RA1, CPT1A, MIEN1, TXN, ZBTB11, ACP5, ANKHD1-EIF4EBP3, ANKHD1, LARS2, ZNF107, ARSJ, ACTL6A, ZNF574, DENND2B, TMPO, DENND5A, LRATD2, CMBL, CD38, PHACTR1, GSDMB, ENTREP3, UBD, FASTKD2,
NUCKS1, TMEM131L, CXCL10, ST3GAL5, AVPI1, POMP, ZNF627, CLDN23, FYB1, SPOP, MRPS23, CYLD, RRP8, MED26, ILK, PAK2, ANKRD17, RAB20, DDO, TMEM87A, GANC, RPAP3, ARHGAP5, SLC12A5, G3BP1,
RXRG, MEIS1, WWOX, MIA2, RNF216, TFCP2, SNX7, CCDC6, CAPRIN1, UQCRC2, YWHAQ, GABPB1, KDM2A, AIG1, SLFN11, DAGLA, WDTC1, STX7, ARF6, PKIB, MIER1, FH, CNNM1, SLC51B, TERF2IP,
PLEKHG1, KARS1, SACM1L, ARHGAP21, NRCAM, USP10, MAML3, ALAD, CCSAP, FOXB1, GPR137, RPP38, FBXO7, GALK2, TTBK2, PLAAT2, TRABD2A, XDH, SERP1, EIF2A, TRPM1, SPTBN1, TBXAS1, SGMS2, CMKLR2,
TM9SF2, MBNL1, NASP, F12, USF3, EPB41, TMSB10, IL12A, TGFBR3, PPP2R5E, COPS2, ELOVL2, ZNF19, FARSA, CALR, PMAIP1, PITX3, GBF1, RBBP6, NAPA, FKBP11, PES1, FAM107B, TAF15, HSD17B11,
HLA-B, ZMYM1, SCAI, MTRNR2L1, GIMAP4, PGBD4, EMC7, DNMT1, TMEM62, VPS37D, TMEM178B, OASL, MLKL, HIPK2, NTAN1, IDH2, ACVR2B, MATCAP1, PHC3, GGNBP2, PPIL3, NIF3L1, C21orf91, BUB1, MOCOS,
H4C12, HPCAL1, SPDYC, MPC2, DCAF6, FST, YPEL4, CHD1L, CKMT1A, MKRN2, PRKAB2, MYO9B, HAUS8, ERLN, TOMM40, UROS, BCCIP, FGD2, ZNF484, SAP30L, KANSL1, TOE1, MUTYH, RSF1, AAMDC,
AGTRAP, RND1, MYCBP2, CLNS1A, BCL10, PPIP5K1, CKMT1B, MAMLD1, ITIH6, PCED1B, AMIGO2, WASF2, GATA6, MRPL1, PSMA1, CARM1, TMEM9, UGT3A2, GAR1, ARAP2, SAA1, H2BC14, H2AC14, TAF1A, RFX5
